MP_DECREASED_MUSCLE_CELL_GLUCOSE_UPTAKE
Mus musculus, MSigDB 2026.2.Mm, Mammalian Phenotype Ontology

reduced ability of muscle cells to take in glucose

Exact source: MP:0030022

Members (27):
Pparg Cd36 Tbc1d4 Steap4 Ank2 Rtn2 Cebpa C2cd5 Ceacam2 Abhd15 Slc2a4 Arfgef3 Akt2 Col5a3 Thra Lipe Prkaa1 Cpt1c Enho Prkab2 Ralgapa1 Foxk2 Ppp1r3c Ins2 Prkaa2
Ppp1r3a Sik2
